Organism: Candida albicans SC5314
Source: Candida Genome Database phenotype annotations

Genes whose perturbation gives this phenotype (1):
- HOG1 (mitogen-activated protein kinase): null, homozygous diploid, classical genetics PMID:12684384

Phenotype: oxidative stress resistance: decreased (superoxide)
Parent terms: is a oxidative stress resistance: decreased
